Terminal osseous dysplasia-pigmentary defects syndrome
Homo sapiens, Orphanet rare diseases and associated genes

A rare acromelic dysplasia characterized by abnormal and/or delayed ossification of bones primarily in the hands and feet (that may lead to brachydactyly, camptodactyly, and clinodactyly), severe limb deformities, joint contractures, pigmentary skin lesions on the face and scalp and digital fibromatosis of the fingers and toes which appear a few months after birth. While the skeletal manifestations primarily affect the hands and feet, more generalized bone involvement including mesomelic bowing and/or shortening of the arms and legs have also been reported. Some patients may also present with craniofacial dysmorphism including midface hypoplasia, hypertelorism, ptosis, coloboma of the iris and eyelids, low-set ears, depressed nasal bridge, and multiple hypertrophic frenula. Additional clinical features may include short stature, short broad thorax, scoliosis, atrial septal defect and ventricular septal hypertrophy, pulmonary artery stenosis and anal stenosis.

Identifier: ORPHA:88630
Parent terms: is a Acromelic dysplasia; is a Genetic hyperpigmentation of the skin; is a Filamin-related bone disorder; is a Hyperpigmentation of the skin

Associated genes (1):
- FLNA (filamin A): disease-causing germline mutation(s), PMID:20598277
